# Non-acquired combined pituitary hormone deficiency-sensorineural hearing loss-spine abnormalities syndrome

Organism: Homo sapiens
Source: Orphanet rare diseases and associated genes

Non-acquired combined pituitary hormone deficiency-sensorineural hearing loss-spine abnormalities syndrome is a rare, genetic, non-acquired, combined pituitary hormone deficiency disorder characterized by panhypopituitarism (with or without ACTH deficiency) associated with spine abnormalities, including frequent rigid cervical spine and short neck with limited rotation, and variable degrees of sensorineural hearing loss. The anterior pituitary gland is usually abnormal (typically hypoplastic) and rarely a mild developmental delay or intellectual disability may be associated.

Associated genes (1):
- LHX3 (LIM homeobox 3): disease-causing germline mutation(s), PMID:10835633 PMID:19762173

Identifier: ORPHA:231720
Parent terms: is a Rare syndromic genetic deafness; is a Disease associated with non-acquired combined pituitary hormone deficiency
